# TRPM7 (transient receptor potential cation channel subfamily M member 7)

Organism: Homo sapiens
Source: KEA3, ARCHS4.coexp library
Content: genes co-expressed with the kinase across public RNA-seq samples

Co-expressed genes (300):
ABCA9, ABCC9, ACAP2, ACOT11, ADAM32, ADAMTSL3, AFF4, AFG2A, AGO3, AHCTF1, AKR1B15, ANAPC1, ANKLE2, AP4S1, APPBP2, ARFGEF1, ARFGEF2, ARHGEF12, ARID1B, ARIH1, ASB3, ASCC3, ASH1L, ASTN2, ASXL2,
ATAD2, ATL3, ATM, ATP11B, ATP13A3, ATP9B, ATR, ATXN1, ATXN3, AVL9, B4GALNT2, BCAS3, BIRC6, BLOC1S6, BLTP1, BRIP1, BRWD1, BTBD7, CA5A, CCDC122, CCDC125, CCDC144A, CEP192, CEP350, CFAP54,
CFAP69, CFLAR, CHD1, CHD2, CLIP1, CLN5, CLTC, CNOT1, CPSF2, CSDE1, CYB5R4, CYB5R5, CYSLTR1, DDHD1, DDI2, DDX6, DENND4A, DENND4C, DGKH, DICER1, DIS3, DMXL1, DMXL2, DNAJB14, DNAJC10,
DNAJC13, ECPAS, EEIG2, EIF4B, ELK4, ENOSF1, ERBIN, ESYT2, EXOSC6, FAM221A, FAM228B, FAM91A1, FBXO15, FCF1, FNIP1, FRK, FRYL, FSIP2, GABPB2, GK5, GOLGA4, GOLGB1, HECTD1, HELB, HELZ,
HERC1, HERC4, HIPK1, HLA-DQA1, HOOK3, HTN1, HUWE1, INPP4B, INTU, IQGAP1, IREB2, KIAA1328, KMT2C, KPNA5, KTN1, KYNU, LIMD1, LNPEP, LPP, LRBA, LRIG2, LRPPRC, LRRC58, MACF1, MAP3K2,
MAPKAPK5, MBD5, MBNL1, MDM4, MDN1, MED13, MED13L, MGA, MIPOL1, MKLN1, MON2, MORC4, MPHOSPH9, MPV17L, MTR, MYCBP2, MYLK3, MYO5C, MYSM1, N4BP2L2, NCOA3, NEDD4, NF1, NFAT5, NIPBL,
NR2C2, NRAS, NSD1, NUFIP2, NUP153, NUP155, NUP58, ODF2L, OGT, ORC4, OSBPL8, OTUD4, PANK3, PARP15, PCF11, PCM1, PCNX1, PDS5A, PEAK1, PEX26, PHC3, PHF3, PIK3C2A, PLCG2, POLQ,
POLR2J3, PPIP5K2, PPP1R15B, PPP4R2, PPP4R3A, PPP6R3, PRKDC, PSME4, PTAR1, PTBP3, PUS7L, RAB21, RALGAPA1, RANBP2, RASEF, RBM26, RBM28, RBM39, REL, REV3L, RICTOR, RIF1, RNF115, RNF169, ROCK1,
RPAP2, RPS6KA5, RPS6KB1, RREB1, SACK1A, SACK1B, SBF2, SCAF11, SCAF8, SENP6, SETX, SFPQ, SFT2D2, SFXN2, SHISA9, SHPRH, SLC16A7, SLC33A1, SLC35A3, SLC35E3, SLC38A1, SLK, SMAD2, SMG1, SMG1P1,
SMG1P2, SMG1P3, SP1, SPG11, SPPL2A, SRD5A1, STAG1, SULT1B1, SYNE2, SYTL2, SZT2, TAF1, TAF8, TAOK1, TASOR, TASOR2, TBC1D8B, TCAF2, THADA, TIGD1, TLK2, TMED8, TMEM182, TMEM192, TMEM212,
TMEM45A, TMOD3, TNPO1, TOR1AIP2, TPR, TRIM33, TRIM37, TRIP12, TTF2, UBN2, UBR4, UBR5, UGGT1, UHMK1, USP15, USP24, USP32, USP34, USP8, UTP20, UTRN, VPS13A, VPS13B, VPS13C, VPS13D,
WDPCP, WTIP, XPO1, XRCC2, XRN1, ZBTB25, ZBTB37, ZC3H11A, ZDHHC20, ZFC3H1, ZNF101, ZNF217, ZNF26, ZNF264, ZNF280D, ZNF37A, ZNF37BP, ZNF431, ZNF445, ZNF562, ZNF587, ZNF639, ZNF780A, ZNF8, ZNF891
